# anterior sternopleural bristle

Organism: Drosophila melanogaster
Source: FlyBase phenotype annotations (phenotypic class, or the anatomical structure affected)

The most anterior of the sternopleural bristles of the adult mesothoracic preepisternum, located at the same dorso/ventral level as the middle and posterior bristles.

Genes whose perturbation gives this phenotype (5):
- aux (auxilin): aux<I670K> (ectopic) PMID:16682530
- ac (achaete): ac<Hw-49c> PMID:9272953
- Brd (Bearded): Brd<mut123+GYmut> PMID:9428421
- Ras64B (Ras oncogene at 64B): Ras64B<Val14.hs> (maternal effect) PMID:2838380; Ras64B<Val14> (maternal effect) PMID:2838380
- klu (klumpfuss): klu<G410> PMID:9272953; klu<212lR51C> PMID:9272953

Identifier: FBbt:00004316
Parent terms: is a sternopleural bristle
